GO term: prenylcysteine catabolic process
Species: Mus musculus
Database: Gene Ontology annotations
Description: The chemical reactions and pathways resulting in the breakdown of prenylcysteine, 3-methyl-2-buten-1-yl-cysteine, a derivative of the amino acid cysteine formed by the covalent addition of a prenyl residue.
Identifier: GO:0030328
Synonyms: prenylcysteine breakdown; prenylcysteine catabolism; prenylcysteine degradation
Parent terms: is a modified amino acid catabolic process
Aspect: biological process
Evidence codes: IEA electronic annotation; IMP mutant phenotype; ISO sequence orthology

Genes annotated directly (2):
- Pcyox1 (prenylcysteine oxidase 1): acts upstream of or within, IMP PMID:12151402 | involved in, IEA; ISO
- Pcyox1l (prenylcysteine oxidase 1 like): involved in, IEA
